# regulation of cellular response to testosterone stimulus

Organism: Gallus gallus
Source: Gene Ontology annotations
Aspect: biological process
Evidence codes: IEA electronic annotation; ISS sequence or structural similarity

Any process that modulates the frequency, rate or extent of cellular response to testosterone stimulus.

Genes annotated directly (1):
- SLC39A9 (solute carrier family 39 member 9): involved in, IEA; ISS

Further genes annotated to more specific terms (1):
- SIRT1 (sirtuin 1)

Identifier: GO:2000654
Parent terms: is a regulation of response to stimulus; is a regulation of cellular process
Regulates: regulates cellular response to testosterone stimulus
Child terms with annotated genes: negative regulation of cellular response to testosterone stimulus (1)
